GO term: UDP-galactose transmembrane transporter activity
Species: Mus musculus
Database: Gene Ontology annotations
Description: Enables the transfer of a UDP-galactose from one side of a membrane to the other. UDP-galactose is a substance composed of galactose in glycosidic linkage with uridine diphosphate.
Identifier: GO:0005459
Parent terms: is a pyrimidine nucleotide-sugar transmembrane transporter activity
Aspect: molecular function
Evidence codes: IBA biological aspect of ancestor; IDA direct assay; IMP mutant phenotype

Genes annotated directly (3):
- Slc35a2 (solute carrier family 35 (UDP-galactose transporter), member A2): enables, IDA PMID:10578063; IDA (occurs in Golgi membrane) PMID:10578063; IMP PMID:10578063; IBA
- Slc35b1 (solute carrier family 35, member B1): enables, IBA
- Slc35a3 (solute carrier family 35 (UDP-N-acetylglucosamine (UDP-GlcNAc) transporter), member 3): enables, IDA PMID:31118275; IBA
